# STAT1 (signal transducer and activator of transcription 1)

Organism: Homo sapiens
Source: LncTarD

Positively regulated targets (5):
- DLEU2 (deleted in lymphocytic leukemia 2): Gastric cancer, transcriptional regulation, cell proliferation(+);cell invasion(+);cell migration(+); PMID 33785336
- HAS2-AS1 (HAS2 antisense RNA 1): Glioblastoma, cell proliferation(+);cell invasion(+); PMID 31385362
- LINC00174 (long independently transcribed non-coding RNA 174): Colorectal cancer, transcriptional regulation, cancer progression(+);prognosis(+); PMID 29729381
- LINC00467 (long independently transcribed non-coding RNA 467): Lung adenocarcinoma, transcriptional regulation, cell proliferation(+);cell migration(+);WNT/beta-catenin signaling pathway(+); PMID 31027730
- SPAAR (small regulatory polypeptide of amino acid response): Myocardial infarction, transcriptional regulation, apoptosis process(+);cell viability(-);PI3K/AKT/GSK3beta signaling pathway(+); PMID 30887575
